Organism: Canis lupus familiaris
Source: Gene Ontology annotations
Aspect: molecular function
Evidence codes: IBA biological aspect of ancestor; IEA electronic annotation

Genes annotated directly (1):
- GNRH1: enables, IEA; IBA

GO term: gonadotropin hormone-releasing hormone activity
The action characteristic of gonadotropin hormone-releasing hormone (GnRH), any of a family of decapeptide amide hormones that are released by the hypothalamus in response to neural and/or chemical stimuli. In at least mammals, upon receptor binding, GnRH causes the release of follicle-stimulating hormone (FSH) and luteinizing hormone (LH) by the anterior pituitary.
Identifier: GO:0005183
Synonyms: GnRH activity; gonadotrophin hormone-releasing hormone activity; LH/FSH-RF; LHRH activity; luteinizing hormone-releasing factor activity; luteinizing hormone-releasing hormone activity
Parent terms: is a hormone activity
